# inflammatory bowel disease 29

Organism: Rattus norvegicus
Source: Alliance of Genome Resources disease annotations
Evidence codes: IEA electronic annotation

An inflammatory bowel disease that has material basis in heterozygous mutation in the INAVA gene on chromosome 1q32.1.

Associated genes (1):
- Inava (innate immunity activator): implicated via orthology, IEA based on INAVA (Hsa)

Identifier: DOID:0112155
Synonyms: IBD29
Parent terms: is a inflammatory bowel disease; is a autosomal dominant disease
